Organism: Danio rerio
Source: Gene Ontology annotations
Aspect: biological process
Evidence codes: IBA biological aspect of ancestor; IEA electronic annotation

Genes annotated directly (3):
- slc1a2b (solute carrier family 1 member 2b): involved in, IBA
- slc25a22a (solute carrier family 25 member 22a): involved in, IEA
- slc25a22b (solute carrier family 25 member 22b): involved in, IEA

GO term: L-aspartate transmembrane transport
The directed movement of L-aspartate across a membrane by means of some agent such as a transporter or a pore.
Identifier: GO:0070778
Parent terms: is a aspartate transmembrane transport; is a L-alpha-amino acid transmembrane transport
